PIK3CB
Homo sapiens, Harmonizome dataset KEA Substrates of Kinases

phosphatidylinositol-4,5-bisphosphate 3-kinase, catalytic subunit beta. This gene encodes an isoform of the catalytic subunit of phosphoinositide 3-kinase (PI3K). These kinases are important in signaling pathways involving receptors on the outer membrane of eukaryotic cells and are named for their catalytic subunit. The encoded protein is the catalytic subunit for PI3Kbeta (PI3KB). PI3KB has been shown to be part of the activation pathway in neutrophils which have bound immune complexes at sites of injury or infection. Alternative splicing results in multiple transcript variants. [provided by RefSeq, Dec 2011] (NCBI Entrez Gene Database, 5291)

Link: http://www.ncbi.nlm.nih.gov/gene/5291
Set type: kinase
Association: substrate-kinase associations from low-throughput or high-throughput phosphoproteomics data
Measurement: association by data aggregation

Genes (8):
AGTR2, HCK, MME, PIK3CB, PIK3R1, PRKCD, PRKCE, YWHAQ
